Gene group: Doublecortin like kinase family (DCLK)
Species: Homo sapiens
Database: HGNC gene groups
Description: The doublecortin-like kinases (DCLKs) are members of the calcium/calmodulin-dependent kinase (CAMK) clade of serine/threonine kinases. DCLK proteins contain N-terminal doublecortin-like (DCX) domains, microtubule-binding elements that play a role in microtubule dynamics, neurogenesis, and neuronal migration. References: PMID:37883155.
Identifier: HGNC group 3447
Parent terms: subgroup of CAMK kinase families

Members (3):
- DCLK1 (doublecortin like kinase 1)
- DCLK2 (doublecortin like kinase 2)
- DCLK3 (doublecortin like kinase 3)
